Organism: Homo sapiens
Source: Harmonizome dataset CCLE Cell Line Gene CNV Profiles
Set type: cell line
Association: gene-cell line associations by copy number variation of gene across cell lines
Measurement: copy number variation by microarray

High copy number (364):
CACNA2D2, PLCG2, TTC7B, TCP10L2, GPR31, CCR6, GPBAR1, AAMP, PNKD, ARPC2, CATIP, TMBIM1, CTDSP1, VIL1, MIR26B, SLC11A1, USP37, PAK6, PAK6-AS1, BUB1B, BMF, FAM66A, PRB4, SRP14-DT, LOC441666,
ZNF217, KCTD9, DOCK5, CDCA2, GNRH1, EBF2, ADAMTS7P1, GOLGA6L10, BNIP3L, PNMA2, PPP2R2A, DPYSL2, UBXN1, SNORA57, UQCC3, C11ORF48, CSKMT, LINC00602, LINC00473, TBXT, RPS6KA2-IT1, MIR1913, C6orf118, PDE10A, LRRN4CL,
GANAB, INTS5, ROM1, TUT1, EEF1G, B3GAT3, EML3, MTA2, PRR18, SFT2D1, LOC100289495, MPC1, MIR3939, RNASET2, CEP43, BSCL2, ENTPD4, NKX3-1, R3HCC1, TNFRSF10A-DT, AFDN-DT, NKX2-6, OR11H12, BIN3-IT1, EGR3,
SORBS3, PDLIM2, C8orf58, CCAR2, BIN3, NEFL, TNFRSF10A, TNFRSF10B, NEFM, STC1, DACT2, LOXL2, LOC100507156, CHMP7, LINC01558, PEBP4, SFTPC, LGI3, REEP4, RHOBTB2, BMP1, AHNAK, TNFRSF10D, ADAM7, ADAMDEC1,
ADRA1A, LOC254896, TNFRSF10C, LOC286059, FZD3, ESCO2, PBK, SMOC2, MIR4288, FBXO16, DOK2, GFRA2, LOC286114, PIWIL2, HNRNPUL2-BSCL2, PHYHIP, POLR3D, MIR320A, LOC100506804, COX7A2, CDC50A, NUDT18, HR, INTS9, THBS2,
EXTL3, LOC286083, SLC39A14, MIR4287, XPO7, SCARA5, PNOC, NUGGC, ELP3, CHRNA2, ZNF395, TTLL2, UNC93A, HMBOX1, ERICH1, FHIP2B, NPM2, FGF17, TCP10L3, TBP, PDCD2, PSMB1, LINC00242, DYNLT2, C6orf120,
PHF10, LINC00574, ERMARD, WDR27, SCARA3, MIR596, GTF2H5, INTS10, LPL, DUSP4, LOC154449, MIR4644, DLL1, ATP6V1B2, MIR3148, SARAF, CCDC25, LZTS1, FILIP1, DMTN, PTGIS, STMN4, TRIM35, DCTN6, MIR3622A,
MIR3622B, SERAC1, LZTS1-AS1, KBTBD11, CLN8, PURG, PTK2B, SOD2, SMIM18, GTF2E2, FAM120B, TEX15, MBOAT4, LEPROTL1, WTAP, DYNLT1, OR4F21, KIF13B, LINC02209, DKFZp451B082, PACRG-AS1, CAHM, RSPH3, TAGAP, SNORA20,
TCP1, SNORA29, MRPL18, GSR, ACAT2, LOC100129518, UBXN8, TULP4, SYNJ2-IT1, PPP2CB, NAT2, NAT1, CLU, SNX9, NOX3, LOC100128993, SLC18A1, OSTCP1, LINC02901, WRN, PPP3CC, FNDC1, MAS1, PNLDC1, SLC22A2,
LPAL2, AIRN, MIR3918, LOC729603, IGF2R, SLC22A1, SLC22A3, RBPMS-AS1, SYNJ2, QKI, FRMD1, PLG, HGC6.3, LINC01124, SP5, TDRP, AFDN, CSGALNACT1, FBXO25, PDPR, SH2D4A, KIF25, ASAH1, SYTL3, EZR,
GORASP2, GAD1, ZNF596, DLGAP2, PACRG, LINC00589, RBPMS, MAP3K4, METTL8, DCAF17, AGPAT4-IT1, TLK1, MYO3B, AGPAT4, RPS6KA2, LOC100287015, TMEM181, DEFA10P, PCM1, MIR4660, PAEP, CYBRD1, ERI1, PPP1R26, PPP1R26-AS1,
OBP2A, LCN1, PIERCE1, PPP1R3B, CLDN23, MRPS2, PRAG1, LOC157273, GSK3A, ERF, DEFA4, DEFA6, TNKS, LOC642426, TMEM250, NACC2, KCNT1, LCN9, SOHLH1, GLT6D1, ZNF526, LINC01502, PSD3, MFHAS1, DEDD2,
ADAM28, ANGPT2, FGL1, SNAPC4, GRIK5, ZNF574, ARHGEF10, IER5L, MCPH1, SLC25A12, DYNC1I2, C9orf50, SH3GLB2, NTMT1, ASB6, PMPCA, ENTR1, CAMSAP1, DOLPP1, CRAT, MIGA2, PTPA, DNLZ, CARD9, XKR5,
UBAC1, EPHX2, DEFA5, METAP1D, MIR4659B, MIR4659A, DEFB1, GS1-24F4.2, LINC00963, POU2F2, MIR4323, LOC100505622, C9orf163, TOR1A, TOR1B, C9orf78, FNBP1, SLC6A2, SEC16A, DOLK, INPP5E, NUP188, CES1P2, LINC02913, LHX3,
MIR548I3, HAT1, NCS1, LOC100272217, DLX1, DLX2, ASS1, TBC1D3C, MTUS1, AGPAT5, PTGES, LINC02907, GPR107, PRRX2

Low copy number (529):
RHD, SNAPC2, STX18, TGFBR3L, LRRC15, GJB3, ANKRD30BP2, GJB5, GJB4, FHL3, UTP11, POU3F1, SF3A3, MIR5581, SNIP1, GNL2, RSPO1, DNALI1, EPHA10, MEAF6, ZC3H12A, DLGAP3, C1orf216, GJA4, EVA1B,
STK40, MNMIP1, THRAP3, CSF3R, MIR4255, ZMYM6, AGO1, CDCA8, LITATS1, AIRIM, CLSPN, ZMYM1, SFPQ, MRPS15, OSCP1, TFAP2E, NCDN, PSMB2, ZMYM4, GHSR, AGO4, TRIM62, MIR3605, ZNF362, PHC2,
ZSCAN20, AK2, HMGB4, AZIN2, HPCA, TMEM54, S100PBP, TSLIG1, ZBTB8B, RBBP4, TMEM234, EIF3I, MTMR9LP, DCDC2B, CCDC28B, IQCC, FAM167B, FAM229A, TSSK3, BSDC1, TMEM39B, PEF1, LINC01226, TINAGL1, FABP3,
SERINC2, ZCCHC17, SNRNP40, NKAIN1, MCCC1, B3GNT5, DCUN1D1, LAMP3, SDC3, SNORD103C, SNHG33, ATP11B, SPOCD1, MFSD2A, MIR4254, TMCO2, COL16A1, RLF, CAP1, GABRR3, ECT2, NCEH1, TNFSF10, NHSL3, YARS1,
KHDRBS1, CAMK2N2, ABCF3, DVL3, EIF4G1, ABCC5-AS1, SNORD66, HTR3D, PSMD2, MAGEF1, EIF2B5, CHRD, THPO, POLR2H, PARL, FAM131A, HTR3E, CLCN2, KIAA0319L, FLJ46066, RPL35A, LINC01014, DRC9, LMLN, ANKRD18DP,
MGC2889, OPA1-AS1, OPA1, ATP13A5, PLAAT1, MIR4789, ODF1, EPHB3, DCDC1, SNHG12, SNORA16A, SNORD99, SNORA44, SNORA61, RAB42, RNU11, TRNAU1AP, TAF12, YTHDF2, MED18, IFI6, GMEB1, DNAJC8, OPRD1, ATP5IF1,
FGR, SCARNA1, XKR8, PPP1R8, STX12, RPA2, THEMIS2, SESN2, EYA3, PHACTR4, ABCC5, TMEM200B, SYTL1, CD164L2, LOC644961, TMEM222, RPL21P28, GPR3, AHDC1, DNAJC19, TTC14, MFN1, GNB4, ZNF639, KCNMB3,
USP13, TRIT1, MYCL, NT5C1A, PPIE, PABPC4, HEYL, PPIEL, BMP8A, SNORA55, RHBDL2, GJA9, GJA9-MYCBP, NDUFS5, RRAGC, MYCBP, MRPL47, NDUFB5, MAP7D1, SLC9A1, WDTC1, EXO5, SCMH1, ZNF684, COL9A2,
CITED4, NFYC-AS1, ZFP69B, SLFNL1-AS1, CTPS1, SLFNL1, MIR30E, ZMPSTE24, LINC01343, MIR3659, BDH1, MIR922, MIR4797, DLG1-AS1, FYTTD1, LOC220729, MIR30C1, NFYC, EPB41, MECR, TXLNA, KPNA6, MAP2K7, ADPRS, TEKT2,
COL8A2, SMIM12, TMEM35B, LOC653160, TMEM50A, TMEM212, CLDN1, MIR944, TMEM207, GMNC, SNAR-I, PYDC2, UTS2B, CSMD2-AS1, CCDC50, RNF19B, FNDC5, SYNC, HDAC1, LCK, MARCKSL1, ZBTB8A, PTP4A2, HCRTR1, SNORD103B,
SNORD103A, MCF2L2, PUM1, PPT1, ADGRB2, VWA5B2, MIR1224, ALG3, EHHADH-AS1, CRYGS, AHSG, TBCCD1, FETUB, LOC253573, RTP4, RPL39L, C3orf70, EHHADH, ADIPOQ, SNORD2, MIR1248, ADIPOQ-AS1, SNORA63, SNORA81, SNORA4,
EIF4A2, RFC4, SST, MAP6D1, RTP2, HTR3C, LOC100131635, HRG, TPRG1-AS2, LSM10, RTP1, MASP1, ZMAT3, SOX2, KCNMB2, MACF1, PLD1, LRCH3, TNK2, FBXO45, PIGX, SENP5, CEP19, WDR53, NRROS,
SMCO1, UBXN7, RNF168, DYNLT2B, TM4SF19-DYNLT2B, TM4SF19, PCYT1A, PPP1R2, AGO3, FAM76A, FCN3, MAP3K6, WASF2, ACTL6A, LINC00469, AATF, CCDC39, FXR1, PEX5L, DPPA2P3, LOC647323, LINC00887, HES1, TENT5B, TRNP1,
ZFP69, KCNQ4, SMAP2, RIMS3, RUBCN, DLG1, ECE2, MATN1-AS1, CLDN16, SRSF4, NAALADL2, ZNF473CR, AOPEP, TRAPPC3, NR6A1, OSTN, P3H2, CXCL17, AP2M1, TRA2B, NMRAL2P, BCL6, KLHL24, LPP-AS2, FLJ42393,
DNAJB11, TFRC, MB21D2, KNG1, SLC51A, PAK2, HPCAL4, PTAFR, SMPDL3B, VPS8, RCC1, SNHG3, URI1, MELTF, MELTF-AS1, SOX2-OT, TPRG1, BMP8B, OXCT2, CPN2, KDF1, MATN1, PTPRU, FAM43A, LSG1,
ATP13A3-DT, GP5, ATP13A3, LIPE, CNFN, TMEM145, ACAP2, GRIK3, SENP2, IGF2BP2, IGF2BP2-AS1, LINC00578, SPATA16, TMEM41A, LINC00885, ZDHHC19, NAALADL2-AS3, TNIK, PDIK1L, FAM110D, ZNF593, SELENON, MTFR1L, LOC646471, PAQR7,
MIR3917, AUNIP, SLC30A2, TRIM63, STMN1, LDLRAP1, CNKSR1, CATSPER4, SH3BGRL3, EXTL1, CEP85, PAFAH2, SFN, NUDC, PAFAH1B3, PRR19, CIC, KLHL6, MIR4420, AKIRIN1, YEATS2, CD52, UBXN11, HMGN2, MIR1976,
RPS6KA1, CRYBG2, MAN1C1, MACO1, APOD, NR0B2, ZDHHC18, PIGV, GPN2, GPATCH3, MUC20, LOC100507391, ZNF462, MEGF8, DGKG, ATP13A4, SESTD1, DHDDS, ZNF683, LIN28A, FNDC3B, ETV5, TBL1XR1, PIK3CA, TMEM44-AS1,
ARID1A, MAP3K13, IL1RAP, VWF, TBC1D3P5, TMEM44, SLC25A33, LAPTM5, LIPH, TTTY11, XXYLT1, TNR, TTTY5, RBMY2FP, MAML3, KCNMA1, NOTCH1, CSMD2, VGLL4, ANKRD20A4P, OR52E8, CTNND2, LDC1P, ADAMTS3, KIRREL3,
KLHL29, RBMY1A3P, RHCE, MUC4, LPP, SLC7A2, CELF2, LOC440896, ZNF276, SPATA2L, SPATA33, VPS9D1, VPS9D1-AS1, CHMP1A, CDK10, LOC400558, CDH15, SLC22A31, DPEP1, LINC00304, RBMY3AP, TTTY19, TTTY18, NPAS3, SMAD2,
SNORD68, ACSF3, FANCA, SDHAP2, ZNF778, SPG7, FOXD4L6, ZNG1F, CPNE7, FHOD3, PGM5P2, LOC100287036, MC1R, SPIRE2, TUBB3, CENPBD1P, TCF25, DEF8, PRDM7, NLGN1, C1orf94, AFG3L1P, BCL11B, URAHP, GAS8-AS1,
DRC4, HAUS6, RPL13, DBNDD1

Gene list: TE441T
disease: rhabdomyosarcoma (Cell Line Ontology, CLO_0009303)
